L-ascorbic acid metabolic process
Escherichia coli K-12, Gene Ontology annotations

The chemical reactions and pathways involving L-ascorbic acid, (2R)-2-[(1S)-1,2-dihydroxyethyl]-4-hydroxy-5-oxo-2,5-dihydrofuran-3-olate; L-ascorbic acid is vitamin C and has co-factor and anti-oxidant activities in many species.

Identifier: GO:0019852
Synonyms: ascorbate metabolic process; ascorbate metabolism; L-ascorbic acid metabolism; vitamin C metabolic process; vitamin C metabolism
Parent terms: is a monosaccharide metabolic process; is a carboxylic acid metabolic process; is a lactone metabolic process
Child terms with annotated genes: L-ascorbic acid catabolic process (5)
Aspect: biological process
Evidence codes: IBA biological aspect of ancestor; IEP expression pattern

Genes annotated directly (3):
- sgbU (putative L-xylulose 5-phosphate 3-epimerase): involved in, IBA
- ulaE (L-ribulose-5-phosphate 3-epimerase UlaE): acts upstream of or within, IEP PMID:14996803 | involved in, IBA
- ulaF (L-ribulose-5-phosphate 4-epimerase UlaF): acts upstream of or within, IEP PMID:14996803

Further genes annotated to more specific terms (3):
sgbH, ulaD, ulaG
